Organism: Mus musculus
Source: miEAA, GO Annotations indirect mature

microRNAs (228):
mmu-miR-30c-5p, mmu-miR-2139, mmu-miR-709, mmu-miR-297b-3p, mmu-miR-499-5p, mmu-miR-129-5p, mmu-miR-3097-5p, mmu-let-7b-5p, mmu-miR-3106-5p, mmu-miR-1928, mmu-miR-433-3p, mmu-miR-743b-3p, mmu-miR-881-3p, mmu-miR-466b-3p, mmu-miR-541-5p, mmu-miR-1192, mmu-miR-20b-5p, mmu-miR-216b-5p, mmu-miR-129-2-3p, mmu-miR-31-5p, mmu-miR-665-3p, mmu-miR-146a-5p, mmu-miR-466q, mmu-miR-451a, mmu-miR-743a-3p,
mmu-miR-495-3p, mmu-miR-3473a, mmu-miR-1187, mmu-miR-185-5p, mmu-miR-706, mmu-miR-5135, mmu-miR-3065-5p, mmu-miR-511-3p, mmu-miR-26a-5p, mmu-miR-21a-5p, mmu-miR-690, mmu-miR-7b-5p, mmu-miR-669m-5p, mmu-miR-876-5p, mmu-miR-129-1-3p, mmu-miR-221-3p, mmu-miR-297a-5p, mmu-miR-450b-5p, mmu-miR-1264-3p, mmu-miR-3110-5p, mmu-miR-376c-3p, mmu-miR-466f-3p, mmu-miR-3473d, mmu-miR-143-3p, mmu-miR-686,
mmu-miR-326-3p, mmu-miR-29a-3p, mmu-miR-1199-5p, mmu-miR-19a-3p, mmu-miR-466e-5p, mmu-miR-542-3p, mmu-miR-203-3p, mmu-miR-329-3p, mmu-miR-669n, mmu-miR-381-3p, mmu-miR-466j, mmu-miR-367-3p, mmu-miR-132-3p, mmu-miR-466p-5p, mmu-miR-15a-5p, mmu-miR-714, mmu-miR-3089-5p, mmu-miR-201-5p, mmu-miR-1249-3p, mmu-miR-1194, mmu-miR-3060-3p, mmu-miR-3068-5p, mmu-miR-30b-5p, mmu-miR-294-3p, mmu-miR-467g,
mmu-miR-544-3p, mmu-miR-297c-5p, mmu-miR-425-5p, mmu-miR-125b-5p, mmu-miR-208a-5p, mmu-miR-693-3p, mmu-miR-30d-5p, mmu-miR-295-3p, mmu-miR-5114, mmu-miR-1198-5p, mmu-miR-182-5p, mmu-miR-302d-3p, mmu-miR-222-3p, mmu-miR-694, mmu-miR-144-3p, mmu-miR-759, mmu-miR-17-5p, mmu-miR-539-3p, mmu-miR-5101, mmu-miR-466f-5p, mmu-miR-466l-5p, mmu-miR-3097-3p, mmu-miR-3077-3p, mmu-miR-142a-3p, mmu-miR-664-3p,
mmu-miR-3473c, mmu-miR-362-3p, mmu-miR-470-5p, mmu-miR-199a-5p, mmu-miR-741-3p, mmu-miR-377-3p, mmu-miR-149-5p, mmu-miR-298-5p, mmu-miR-203-5p, mmu-miR-7a-5p, mmu-miR-434-3p, mmu-miR-669c-3p, mmu-miR-124-3p, mmu-miR-338-5p, mmu-miR-7a-2-3p, mmu-miR-1b-5p, mmu-miR-7042-3p, mmu-miR-466e-3p, mmu-miR-466m-3p, mmu-miR-466h-5p, mmu-miR-669b-5p, mmu-miR-1930-5p, mmu-miR-9-5p, mmu-miR-546, mmu-miR-10a-5p,
mmu-miR-680, mmu-miR-24-3p, mmu-miR-1195, mmu-miR-1904, mmu-miR-30a-5p, mmu-miR-30e-5p, mmu-miR-3093-5p, mmu-miR-340-5p, mmu-miR-7a-1-3p, mmu-miR-466a-3p, mmu-miR-3081-3p, mmu-miR-455-3p, mmu-miR-105, mmu-miR-212-3p, mmu-miR-1306-5p, mmu-miR-674-5p, mmu-miR-466p-3p, mmu-miR-882, mmu-miR-877-5p, mmu-miR-509-5p, mmu-miR-692, mmu-miR-669f-3p, mmu-miR-302a-3p, mmu-miR-190a-5p, mmu-miR-297b-5p,
mmu-miR-296-3p, mmu-miR-3098-3p, mmu-miR-34b-5p, mmu-miR-5127, mmu-miR-145a-5p, mmu-miR-465c-5p, mmu-miR-139-5p, mmu-miR-3064-5p, mmu-miR-125a-5p, mmu-miR-466d-3p, mmu-miR-717, mmu-miR-122-5p, mmu-miR-5124a, mmu-miR-758-3p, mmu-miR-466c-3p, mmu-miR-344f-5p, mmu-miR-3095-5p, mmu-miR-3073a-5p, mmu-miR-291b-3p, mmu-miR-466d-5p, mmu-miR-466a-5p, mmu-miR-466g, mmu-miR-3085-3p, mmu-miR-679-5p, mmu-miR-339-5p,
mmu-miR-200a-3p, mmu-miR-291a-3p, mmu-miR-489-3p, mmu-miR-712-5p, mmu-miR-466i-3p, mmu-miR-421-5p, mmu-miR-301b-3p, mmu-miR-342-3p, mmu-miR-146a-3p, mmu-miR-466k, mmu-miR-181a-5p, mmu-miR-5125, mmu-miR-27a-3p, mmu-miR-324-3p, mmu-miR-7017-5p, mmu-miR-3475-3p, mmu-miR-155-5p, mmu-miR-3082-5p, mmu-miR-465b-5p, mmu-miR-466o-3p, mmu-miR-150-5p, mmu-miR-223-3p, mmu-miR-106a-5p, mmu-miR-3087-3p, mmu-miR-467f,
mmu-miR-1969, mmu-miR-3103-3p, mmu-miR-804, mmu-miR-465a-5p, mmu-miR-3059-5p, mmu-miR-1933-5p, mmu-miR-466f, mmu-miR-466i-5p, mmu-miR-19b-3p, mmu-miR-3471, mmu-miR-466n-3p, mmu-miR-1927, mmu-let-7e-5p, mmu-miR-544-5p, mmu-miR-466m-5p, mmu-miR-5133, mmu-miR-302b-3p, mmu-miR-136-5p, mmu-miR-5119, mmu-miR-5627-5p, mmu-miR-216a-5p, mmu-miR-16-5p, mmu-miR-1896, mmu-miR-669c-5p, mmu-miR-466n-5p,
mmu-miR-10b-5p, mmu-miR-351-5p, mmu-miR-330-5p

microRNA set: positive regulation of I-kappaB kinase/NF-kappaB signaling (GO:0043123)
